Organism: Mus musculus
Source: Enrichr library TargetScan microRNA 2017
Set type: predicted targets of a microRNA
Resource: http://www.targetscan.org/

Genes (109):
Nkain1, Gpr26, Insm2, Tmem158, Grb10, Cbln1, Sox12, Tmem170b, Vstm2l, S100pbp, Ppp2ca, Lrrc1, Tshz2, C1ORF198, HIST2H2AA4, Tmem233, Dpt, Tfap2a, Alk, Syt11, Pmepa1, Vps18, HIST2H2AA3, Paqr8, Grin2b,
Ttc7, Ppp2r5c, Marveld1, Sprtn, Panx2, Rcc2, Apbb2, Ppp1r12c, Sncb, Ptpn21, Pard3b, Arf5, Ark2c, Faf2, Opn4, Steap4, Gzf1, Plekhm3, Elavl4, Tcof1, Smurf1, Foxd3, Id1, Rab22a, Nrgn,
Trim50, Usf3, Igf2bp1, Pagr1a, Olig1, Spata13, Zbtb7b, Sgms1, Rbm47, Spatc1l, Nell2, Ank1, Fndc5, Fasn, Slc24a2, Slc7a1, Nrarp, Fat1, Akt1, Zfp516, Wwc2, Stx7, Irf2bp1, Fam76a, Dda1,
Myo5b, Cxxc5, Cyp2u1, Rab2b, Chrm2, Pnma8b, Kat14, Zbtb22, Slc38a1, Stox2, Hspa2, Entpd1, Capn11, Usp13, Septin1, Mbd2, Dpf1, Setd1b, Stxbp1, Npw, Mthfd2l, Copz2, Ppm1b, Ptpn1, Sptlc2,
Atxn7l1, Tmem202, Tlk2, Brd4, Rictor, Nfix, Hoxb13, Six2, Serpine2

Gene set: mmu-miR-700
